Organism: Danio rerio
Source: Gene Ontology annotations
Aspect: biological process
Evidence codes: IGI genetic interaction; IMP mutant phenotype

Genes annotated directly (6):
- eomesa (eomesodermin homolog a): acts upstream of or within, IMP PMID:22142964
- foxh1 (forkhead box H1): involved in, IMP PMID:28887217
- smad2 (SMAD family member 2): involved in, IMP PMID:28887217
- smad4a (SMAD family member 4a): involved in, IMP PMID:28887217
- tmem88a (transmembrane protein 88 a): acts upstream of or within, IGI with tmem88b PMID:39872065; IMP PMID:39872065
- tmem88b (transmembrane protein 88 b): acts upstream of or within, IGI with tmem88a PMID:39872065; IMP PMID:39872065

GO term: endodermal cell fate specification
The cell fate determination process that results in a cell becoming capable of differentiating autonomously into an endoderm cell in an environment that is neutral with respect to the developmental pathway; upon specification, the cell fate can be reversed.
Identifier: GO:0001714
Synonyms: endoderm cell fate specification
Parent terms: is a cell fate specification; part of endodermal cell fate commitment
